# Cap(WBbt:0006229)

Organism: Caenorhabditis elegans
Source: WormEnrichr library Anatomic Associations WormBase 2018
Set type: genes associated with an anatomical structure

Genes (11):
- inx-3 (Innexin-3)
- mes-3 (Polycomb protein mes-3)
- mrg-1 (Mortality factor related protein 1)
- nhr-2 (Nuclear hormone receptor family member nhr-2)
- plp-1 (Transcriptional activator plp-1)
- scc-1 (Sister chromatid cohesion protein 1)
- sdz-33 (F-box associated domain-containing protein sdz-33)
- sdz-36 (SKN-1 Dependent Zygotic transcript)
- sdz-4 (F-box domain-containing protein)
- sun-1 (Sun domain-containing protein 1)
- unc-40 (Netrin receptor unc-40)
